GO term: late endosome
Species: Arabidopsis thaliana
Database: Gene Ontology annotations
Description: A prelysosomal endocytic organelle differentiated from early endosomes by lower lumenal pH and different protein composition. Late endosomes are more spherical than early endosomes and are mostly juxtanuclear, being concentrated near the microtubule organizing center.
Identifier: GO:0005770
Synonyms: prevacuolar compartment
Parent terms: is a endosome
Child terms with annotated genes: multivesicular body (34); late endosome membrane (27); Mon1-Ccz1 complex (3)
Aspect: cellular component
Evidence codes: EXP inferred from experiment; IBA biological aspect of ancestor; IDA direct assay; IEA electronic annotation; ISS sequence or structural similarity; TAS traceable author statement

Genes annotated directly (35):
- ADS1: located in, IDA PMID:26160579
- AMSH3 (associated molecule with the SH3 domain of STAM 3): located in, IDA PMID:26324913; IEA
- AT1G09310 (plant/protein (Protein of unknown function, DUF538)): located in, IDA PMID:34496091
- AT1G15130 (Endosomal targeting BRO1-like domain-containing protein): located in, IDA PMID:26324913; IEA
- AT1G20110 (RING/FYVE/PHD zinc finger superfamily protein): located in, EXP PMID:24843126; EXP PMID:25699591; EXP PMID:27495812; IEA
- AT1G22870 (kinase family with ARM repeat domain-containing protein): colocalizes with, ISS PMID:28751315
- AT1G71410 (ARM repeat superfamily protein): colocalizes with, IDA PMID:28751315
- AT2G17740 (Cysteine/Histidine-rich C1 domain family protein): colocalizes with, IDA PMID:28107777
- AT2G32760 (UV radiation resistance-associated protein): colocalizes with, IDA PMID:29897620
- AT3G28430 (CLEC16A-like protein): colocalizes with, IBA
- AT4G29850 (transmembrane protein (DUF872)): located in, IEA
- AT4G34660 (SH3 domain-containing protein): located in, EXP PMID:25699591; EXP PMID:28584166; IEA
- AT5G04920 (EAP30/Vps36 family protein): located in, IDA PMID:27879389
- AT5G05570 (transducin family protein / WD-40 repeat family protein): located in, IDA PMID:31530628
- AT5G19700 (MATE efflux family protein): located in, IDA PMID:26160579
- AT5G52050 (MATE efflux family protein): located in, IDA PMID:26160579
- CHX17 (cation/H+ exchanger 17): is active in, IBA | located in, IDA PMID:21795714
- CHX18 (cation/H+ exchanger 18): is active in, IBA | located in, IDA PMID:21795714
- CHX19 (cation/H+ exchanger 19): is active in, IBA | located in, IDA PMID:21795714
- COPT5 (copper transporter 5): located in, IDA PMID:21281364
- ELC (Ubiquitin-conjugating enzyme/RWD-like protein): located in, IDA PMID:17090720; IEA
- ENP (Phototropic-responsive NPH3 family protein): located in, IDA PMID:17913786; IEA
- GRV2 (DNAJ heat shock N-terminal domain-containing protein): located in, IDA PMID:17971043
- MTP11 (Cation efflux family protein): located in, IDA PMID:17559518
- RMR1 (receptor homology region transmembrane domain ring H2 motif protein 1): colocalizes with, IDA PMID:16115960
- SGR4 (Vesicle transport v-SNARE family protein): located in, IDA PMID:10397763; TAS PMID:11115874
- SHR (GRAS family transcription factor): located in, EXP PMID:25124761; IEA
- SYP21 (syntaxin of plants 21): located in, TAS PMID:11115874; IDA PMID:16935987; IEA
- VAM3 (Syntaxin/t-SNARE family protein): located in, TAS PMID:11115874; IEA
- VPS2.1 (SNF7 family protein): located in, IDA PMID:24812106
- VPS20.2 (vacuolar protein sorting-associated protein 20.2): located in, IDA PMID:24812106
- VPS24.1 (SNF7 family protein): located in, IDA PMID:24812106
- VSR1 (vacuolar sorting receptor homolog 1): located in, IDA PMID:25293377
- VTI1B (Vesicle transport v-SNARE family protein): located in, TAS PMID:11115874
- ZF14 (MATE efflux family protein): located in, IDA PMID:26160579

Genes annotated directly: is active in, IBA (10):
- AT2G20790 (clathrin adaptor complexes medium subunit family protein)
- AT5G18525 (protein serine/threonine kinase)
- CHX16 (cation/H+ exchanger 16)
- FIP1
- SETH5 (transducin family protein / WD-40 repeat family protein)
- VPS15 (protein kinase family protein / WD-40 repeat family protein)
- VPS35A (vacuolar protein sorting-associated 35A-like protein)
- VPS35B (VPS35 homolog B)
- VPS35C (VPS35 homolog C)
- VPS41 (vacuolar protein sorting 41)

Further genes annotated to more specific terms (37):
- ARA7 (Ras-related small GTP-binding family protein)
- ARLA1A (ADP-ribosylation factor-like A1A)
- ARLA1B (ADP-ribosylation factor-like A1B)
- ARLA1C (ADP-ribosylation factor-like A1C)
- ARLA1D (ADP-ribosylation factor-like A1D)
- AT1G16020 (vacuolar fusion protein (DUF1712))
- AT1G80910 (vacuolar fusion CCZ1-like protein (DUF1712))
- AT2G17990 (polyamine-modulated factor 1-binding protein)
- AT2G38410 (ENTH/VHS/GAT family protein)
- AT2G41980 (Protein with RING/U-box and TRAF-like domain)
- AT2G45670 (calcineurin B subunit-like protein)
- AT3G12010 (C18orf8)
- AT3G61790 (Protein with RING/U-box and TRAF-like domain)
- AT4G27880 (Protein with RING/U-box and TRAF-like domain)
- AT5G64500 (Major facilitator superfamily protein)
- AT5G65687 (Major facilitator superfamily protein)
- CR4 (crinkly4)
- CYP5 (cyclophilin 5)
- EXT-like (hydroxyproline-rich glycoprotein family protein)
- MAG1 (Calcineurin-like metallo-phosphoesterase superfamily protein)
- SINAT2 (uncharacterized protein)
- SKD1 (AAA-type ATPase family protein)
- SNF7.1 (SNF7 family protein)
- SNF7.2 (SNF7 family protein)
- SNX1 (sorting nexin 1)
- SNX2a (sorting nexin 2A)
- SNX2b (sorting nexin 2B)
- VCL1 (vacuoleless1 (VCL1))
- VPS2.2 (SNF7 family protein)
- VPS2.3 (vacuolar protein sorting-associated protein 2.3)
- VPS20.1 (SNF7 family protein)
- VPS24.2 (SNF7 family protein)
- VPS26A (vacuolar protein sorting 26A)
- VPS46.1 (vacuolar protein sorting 46.1)
- VPS46.2 (SNF7 family protein)
- VPS60.1 (SNF7 family protein)
- VPS60.2 (SNF7 family protein)
